Curated Gene Ontology annotations of one organism
Evidence codes: ISS sequence or structural similarity

mitochondrial inner membrane (cellular component, GO:0005743)
- MT-CYB (Cytochrome b): located in, ISS

Organism: Ctenomys tuconax
